Set: hsa-miR-4284
Species: Homo sapiens
Database: Harmonizome dataset TargetScan Predicted Nonconserved microRNA Targets
Link: http://www.targetscan.org/cgi-bin/targetscan/vert_70/targetscan.cgi?mirg=hsa-miR-4284
Set type: microRNA
Association: target gene-microRNA associations predicted using nonconserved miRNA seed sequences
Measurement: association by computational motif search

Genes (686):
GCLC, PDE7A, ELMO2, DUT, CAPN8, PELI2, ALG2, DEMA1, ACP3, GLIPR1, ULK3, TYW3, RALGAPA1, ZNF780A, SNX20, RFESD, AGR2, GSTM4, COMMD10, MLPH, MASTL, IRF5, RNF41, CLMP, DNAJB3P,
MRPL27, NAP1L5, C10orf88, CNOT6L, JRK, ZFR2, PLA2R1, IL19, ADO, PRR3, SGO1, CSF2RA, SLAMF6, ZNF597, KRT80, LAMC2, CRISP3, LONP2, GRIPAP1, NCR3, FAN1, CUL3, KCNJ5, CHRNG, SRFBP1,
HERC6, FADS6, APOL3, UBXN7, METTL2A, SPTLC2, LILRB1, LLPH, LSG1, ANKRD28, FTO, LOC100506688, SUV39H2, HTR2A, ZNF763, ZNF714, SWT1, MBD4, MRPL42, DAP3, GDI1, FAM184B, GMEB1, TSTD3P, FKBP14,
DUSP3, ACSS3, FHAD1, IL23A, RBP1, HDAC1, RNFT2, GLYATL1, MEPE, MAP3K9, TP53, PSG4, GATA5, KCTD20, SLC14A2, NEK10, SAA2-SAA4, IDO1, VWA2, ZNF546, DAZL, RAB42, ZNF431, PPARD, JMJD6,
CCDC8, MRTO4, USP29, MRPL44, ZNF491, KLHL27, SACK1E, RABEP1, APOB, MAGEB10, KCNC4, IMPA1, UTP20, NRIP2, HTR3B, TRIM9, EFR3B, PCBD2, LIAS, KRIT1, QPCTL, ZIM3, RPL7L1, PLAC8, LEP,
XTBD1, ATP5MF-PTCD1, ANKRD36B, PTCD1, IL6R, CAPN5, CWF19L1, CEACAM5, ZMYM6, GARIN1A, CC2D2A, KIF11, ASB16-AS1, ZNF595, HSDL1, CHEK1, SAA4, FBXO27, VSTM4, GJD4, AP4S1, CXCL5, FCAR, SIGLEC11, OSGEPL1,
EXOC3-AS1, RRP8, PRKAR1B, DHODH, TTF1, PCYOX1, RNF135, TTLL4, IL12RB1, ACP7, LRRC46, TOR4A, CD164L2, RALGPS1, CHRNB4, ADAMTS4, SLC35E2A, DCAF11, BORCS8, MRPL52, ZNF483, UPK3BL1, GPR4, UAP1L1, MECR,
EXOSC6, SELENOI, DZANK1, GET1, RFC2, NDUFC2, IRF4, MYH15, PPID, MUC15, MCM8, PRIM2, ARAP1, USP49, PLCD3, SLCO2B1, AIRIM, ENTPD5, POLR2J3, CLEC1A, C3orf62, FADD, PSMB2, SLC25A19, FRMD4A,
ZNF248, UGDH, PRR11, TUBGCP5, PRR15L, BUB3, KIF14, ZNF860, VHL, METTL6, CLEC17A, ADGRE2, RIPOR2, ITGAL, AEN, PSG8, MTRNR2L4, SLC31A1, MST1R, FANCE, PLIN5, KLK3, PRPH, ZNF493, SEPTIN14,
ZNF814, SLC35D4, APBB2, LILRB2, SNAP29, HIP1, GABRB3, ELP5, MIA3, PIGW, ZC3H13, COX16, CMKLR2, ZBTB8A, CHMP4C, NMNAT1, FKBP5, CRIPT, BTG2, FZD2, MPPE1, TMEM68, SUMF2, TMEM231, ARL11,
SYNJ2BP-COX16, RBM19, NSUN4, ZNF347, MUC21, CCDC69, GALC, SIGLEC10, IRAK4, INSIG1, ANPEP, PRMT2IP, MFSD8, ITIH6, PABIR3, ZNF563, DCLRE1C, BMP8B, CMBL, TSPAN16, NUGGC, CDKAL1, ABCG8, DHTKD1, ASRGL1,
ACACA, ARSB, MESD, ZNF160, DEPDC5, TBC1D16, LDAF1, CYP1A2, THEM4, PLIN3, S100PBP, RPL22L1, FGF11, SIN3A, ADAMTS2, PACRGL, NUBPL, PXMP4, ZNF253, MAP3K15, NIT1, TCTN2, PRKAG3, IFIT3, HSD17B13,
ACBD4, ACTMAP, ETFBKMT, ZNF443, MAP1LC3C, SCN11A, AXL, TIMM10B, CNN2, SEC22A, HJURP, FAM194C, ESYT2, OPA3, LINC02897, C1orf210, PTAR1, MPZL1, CPPED1, ZNF621, ZER1, FOXS1, FGD2, CXCL16, ZDHHC9,
TRAF1, SEMA3D, POLR1G, NFX1, FUT2, CTSB, POFUT1, PDP2, POU2F3, BORCS7, GATAD1, ERN2, IDS, TSPYL1, CASP8, SLC4A9, GPR82, POLR1B, ZBTB3, TLR5, MOXD1, MCM4, NASP, ACKR2, RNF40,
NOS3, SLC29A3, NPL, SNRNP48, TRIM16, MARVELD3, NAIP, ZNF552, DBF4, OR7D2, FDXACB1, NCALD, RAB3D, GDF2, LILRA6, SLC30A4, SEPTIN12, ZNF710, BCL10, ZNF799, STMP1, COX6B2, ZNF761, EIF1AD, MANEA,
ITPK1, SCIN, SLC11A2, ZNF709, ANO10, RSL1D1, CENPL, CDK20, CAMLG, ZNF425, XRCC2, SP140L, ADRA1A, PPFIBP1, SLC34A2, ZFP64, FLCN, MYLK3, GRSF1, BRIP1, RAD52, TMED5, SEMA6C, DGKB, NPNT,
APOL1, EMP1, FKTN, ALDH8A1, DMC1, ISY1, LYSMD1, KPNA6, PRND, CLEC7A, C17orf75, TRMT10B, IMPACT, SEPTIN3, ZNF436, PEAK3, CPSF2, TBCC, ZNF547, ATP6V0A1, ZKSCAN7, EEF2K, AFMID, INAVA, ZFP42,
FRA10AC1, TRIM16L, RBM4, TBC1D32, SPCS3, SNRNP25, VPS13B, ZNF528, ZNF557, CAMKK1, PAF1, YME1L1, RELT, CCDC120, ST3GAL1, GINS4, KRTAP17-1, ZC3H12A, VPS53, ZNF74, MCF2L2, UTP11, C6orf120, TAF8, TLCD2,
CCDC25, SLC36A2, GSDMA, ZNF530, ALKBH4, MOCS3, SNU13, TSPAN31, DBR1, CYTH2, FBXO44, POLR2J2, TRIM5, SLC4A1, NOM1, MAGI3, ALPK1, ZNF197, SCAMP4, LOC100130357, LRP2, FOXC1, PPHLN1, BPNT1, SLC19A4P,
DFFB, CEP20, ZNF468, COQ7, RETREG2, SS18, WHAMM, SYS1, ITIH5, QRSL1, PCDHB6, SUSD5, CASP2, FGL2, ZNF667, CXCL9, PCDHB11, CYCS, THSD7A, IQSEC1, ZPR1, RPS23, FRMD8, SLC25A26, GNS,
GAL3ST4, BAIAP2, ANKRD65, NDUFV3, TXNDC15, LDHAL6A, RUBCNL, SETD6, OLA1, GOSR2, FAM20B, ZNF626, HSD17B7, STARD4, TMEM67, SLA2, RUNDC1, CEP57, MEX3C, TMPRSS11BNL, TCTA, ZNF554, INPP5B, SLC68A1, MAP3K20,
RNF213, C5orf15, NCBP1, CEP152, BNIPL, RRM2, USP33, BRCA1, TNFRSF10B, HPSE, GLB1L3, MTFMT, AKIP1, NTNG2, NRP2, GGA2, RAB3IP, PLA2G4F, SEC14L5, FREM2, HSD3B7, LRG1, TAT, ZC4H2, CYP4V2,
ZNF578, BLOC1S3, CA5B, MRI1, MVB12B, NFKBIZ, PLEKHA5, NOL3, NEIL2, SLC30A2, CCDC122, PABIR2, UMPS, STEEP1, RBL1, RHD, TXNRD3, STAG3L1, GCM1, INHBE, DRC4, SRD5A1, FKBP9, NUP43, GDPD1,
C5AR1, HLA-E, C19orf12, STAT2, LLGL1, HUS1, SH2D5, CRCP, ASB8, RNGTT, DOCK8-AS1, QNG1, HEATR5A, FDX1, PSAPL1, UTP15, CRLF3, HOGA1, MYO1C, LPCAT3, YAP1, FBXL18, RTN4IP1, RSPO1, ADCY2,
RMND5B, RAPGEF1, SPRYD4, KCNJ5-AS1, RSKR, RPL27A, CLDN11, SRSF10, SLC48A1, MLANA, AHI1, DNASE1L2, TOP3A, STIL, EPCIP, RGS12, KIAA0825, NIP7, SSR3, TMEM213, ZDHHC8, F2RL2, TMEM65, SLC6A19, SPATS2L,
ZNF747, TRIM65, CELF5, SLC16A12, PTGES, ATF7IP2, DRAM1, KDSR, TANGO2, GFER, SLFN5, ZNF28, DHX37, RPH3AL, SLC12A8, CEACAM8, ZNF793, PSTPIP2, NEK6, GALNT6, ZFP30, CTF1, RFT1, STAT3, CYP20A1,
TRIM13, GRWD1, NOL12, LRTOMT, ZNF611, SEPTIN5, MED12L, ZNF490, ARPIN, CIITA, PCARE, PRKCI, RPL15, LAMTOR3, CORO2B, PPIA, SLC30A7, SLC30A6, KLK10, CCDC125, GINS1, SFXN1, SPPL2B, ZFAND5, ZSCAN2,
CDC6, PAPOLG, SLC25A14, KIAA0319L, DNAJC11, ADAMTS17, RHOBTB2, EIF2S3, BAIAP2L1, GFOD1, CD300C
